Organism: Homo sapiens
Source: GenCC gene-disease validity submissions

Genes (1):
- DMPK (DM1 protein kinase): supportive (autosomal dominant, Orphanet) PMID:31326502

Disease: childhood-onset Steinert myotonic dystrophy
Identifier: MONDO:0035647
